# Zfp408 (zinc finger protein 408)

Organism: Mus musculus
Source: DoRothEA, low-confidence levels D and E
Confidence scale: A (highest, curated) to E (lowest, predicted from motifs or co-expression)

Confidence E, positive mode of regulation (444):
Irf2bp1, Msrb1, Polr2e, Zswim1, Rpusd1, Gid8, Nkiras2, Mepce, Tbcc, Tbl2, Tex264, Zfp446, Zfp746, Nr2f6, Pex16, Ppp1r37, Arhgef18, Taco1, Ubl4a, Klf16, Nelfb, Mapk7, Zc3h4, Zfp653, Cyth2,
Dcxr, Wdr74, Hgh1, D17H6S53E, Sf3b5, Hgs, Dolk, Lrrc47, Gucd1, Smpd1, Tfip11, Jagn1, Fbxw9, Dcaf11, Csk, Map1s, Zswim3, Tmem250, Gcc1, Pgls, Clptm1, Yipf3, Zfp629, Tfpt, Hdhd5,
Arf5, Zfp526, Clp1, Arhgap1, Pes1, Atg13, Zfp786, Ncoa5, Zfp777, Med16, Mpg, Tmem127, Sart1, Zfp768, Ints5, Dcaf15, Timm22, Slc35e4, Cherp, Dpf2, Sdhaf2, Tsfm, Rnh1, Slc3a2, R3hcc1,
Trappc14, Naif1, Uck1, Rnf113a1, Ydjc, Snx11, Zbtb7a, Chtf8, Poldip3, Rps19bp1, Wdr24, Slc35h1, Pop4, Zfp787, E2f4, Arfgap2, Itpa, Rcc1l, Ranbp3, Mtx1, Elp5, Pcnx3, Rnpepl1, Bola1, Ddx49,
Nfkbib, Rexo1, Ube2j2, Zfp691, Rpp38, 1810009A15Rik, Inka1, Pwwp2b, Gmeb2, Ccdc137, Nelfa, Pold4, Akap8, Sirt6, Rbm42, Raly, Rpp25l, Med9, Spsb2, Scaf1, Fbxl15, Mrpl44, Psmg3, Prrg2, Fbrs,
Med8, Zfp622, Atp6v0d1, Trim11, Med22, Ptcd1, Dusp7, Map3k11, Znhit2, Tom1, Capn1, Supt5, Coasy, Zfp687, Zfp579, Xab2, Prcc, Stk16, Raver1, Rpl8, Zfp553, Rnf113a2, Zfp646, Nubp2, Dgcr2,
Rnf220, Gpank1, Lman2, Tbc1d22a, Chmp1a, Nagpa, Snapc4, Mtg2, Toe1, Chmp6, Rps6kb2, Mocs3, Ruvbl2, Jtb, Zbtb45, Gpn2, Otub1, Dohh, Ubox5, Ptpa, Dda1, Sf3b4, Taf6l, Slc35f6, Scnm1,
Urm1, Surf2, Smarcb1, Tbl3, Lcmt1, Amdhd2, Rps5, Sgta, Slc66a1, Tmub2, Vps51, Thap7, Zfp513, Josd2, Txn2, Ppp4c, Ykt6, Tmem101, Ssna1, Commd5, BC003965, Gemin7, B3galt6, Rhbdd3, Frat2,
Tusc2, Tradd, Rnf26, Abt1, Rmp24, Bloc1s4, Pym1, Mcrs1, Atg16l1, Ikbkg, Idh3b, Lypla2, Cenpb, Zfp574, Zfp212, Rtcb, Rpusd2, Aamp, Ppp1ca, Fam32a, Cactin, Clpp, Scamp2, Pdrg1, Med19,
Znhit1, Eif6, Gnb2, Ddx28, Tsc22d4, Armc7, Prpf19, AI837181, Atg9a, Ube2q1, Hipk3, Polrmt, Tor2a, Slc61a1, Rps19, Cope, Oxld1, Mob3a, Men1, Zbtb3, Actl10, Slc35c1, Pelp1, Aar2, Frat1,
Dbnl, Mtmr14, Fkbpl, Surf6, Ndufs3, Bloc1s3, Zfp865, Tada3, Tmem115, Myg1, H2ax, Nr1h2, Ubxn6, Bhlhe40, Atg4d, Pih1d1, Ap2a1, Leng9, Elof1, Ccar2, Rrp1, Atp13a1, 2310011J03Rik, Daxx, Mlst8,
Bag6, Tssc4, Ncbp2as2, Ttc38, Arpc4, Gtf2f1, Zmat5, Tmem223, Nt5c, Galk1, Tmem102, Zdhhc12, Cyb561d1, Med18, Ctdsp1, Zfp296, Fbxl19, Edc3, Rnf25, Nacc1, Isy1, Nudt22, Map2k2, Suv39h1, Scand1,
Tarbp2, Ric8a, Grwd1, Pi4k2a, Mrpl4, Trmt61a, Zfp324, Cptp, Mad2l1bp, Mrpl2, Ubtd1, Sdhaf1, Sdf4, Slc10a3, Zfp282, Dpm2, Zfp703, Scamp3, Imp3, Daglb, Zc3h3, Zc3h10, Twnk, Slc25a11, Fam174c,
Phrf1, Elovl1, Tollip, Surf1, Pmpca, Rab40c, Gtf3c5, Keap1, Lcmt2, Unc93b1, Ap5z1, Slc52a2, Mrps2, Cnot11, Jmjd4, Pycr3, Vps25, Hps6, Agfg2, Ess2, Whr1, Pars2, Chaf1a, Peg12, Mrm3,
Med11, Ccdc106, Ccdc12, Slc35a4, Zfp213, Ctdp1, Grk6, Nlrx1, Zfp764l1, Pin1, Homez, Timm29, Ssu72, Kctd5, Fam98c, Epn1, Sirt7, Fbxo46, Coro1b, Brms1, Tmem39b, Dnttip1, Yju2, Trim28, Asb6,
Mrps12, Gpatch3, Abraxas2, Mul1, Spata2, Abcf3, Scap, Armc5, Dalrd3, Gpaa1, Rab35, Bap1, Ppp2r1a, Ambra1, Rnft1, Brf2, Dus3l, Zfp319, Ythdf2, Vps72, Adck5, Eif1ad, Rnf167, Rbm15b, Tmem222,
Gga1, Nsun5, Abhd8, Zbtb7b, Prpf31, Tigd5, Agpat2, Tmem129, Naa60, Nosip, Adprs, Orai3, Cstf1, Exosc4, Alkbh4, Fadd, Pin1rt1, Mcat, B3galt4, Hps1, Tssk6, Akt1s1, Rpp21, Rhbdd2, Rps28,
Bet1l, Scyl1, Fzr1, Zfp764, Zfp628, Ascc2, Gfer, Med15, Cd2bp2, Atf6b, Borcs6, Brpf1, Fiz1, Tprn, Mcm5, Ubac2, Zfp668, Pcgf1, Ccdc71
